Gene set: HP_SEVERE_INFECTION
Species: Homo sapiens
Database: MSigDB 2026.2.Hs, Human Phenotype Ontology
Description: Severe infection. A type of infection that is regarded as a sign of a pathological susceptibility to infection because of unusual severity or intensity of the infection. []
Exact source: HP:0032169

Members (82):
STAT5B TLR7 HBG2 BCL11A IL2RB TBK1 HBB LAT IGKC CD3D PRKCD IARS2 NCKAP1L UNC93B1 FOXP3 CXCR2 CTPS1 CARD11 ELANE IKZF2 MAGT1 ITK ISG15 PIK3R1 SH2D1A
IL27RA FLT3LG FCGR3B STK4 IKZF3 MCM10 PRPS1 BLM DMRT2 IL7 DEF6 TET2 ZNFX1 STAT2 DOCK8 PIK3CD CD27 FOXN1 MECP2 XIAP TGFB1 IRF7 DBR1 KLF1 TOM1
SNORA31 IKBKG HYOU1 TPP2 DNASE2 DOCK2 COPZ1 RAG1 IRF4 TLR3 REL STAT1 RAC2 IL2RA HBG1 TICAM1 IRF3 CD28 ITPR3 SASH3 NFKBIA TMC8 FCGR3A IGHG2 ADORA2A
CD70 TRAF3 CD40LG TNFRSF9 PGM3 TAP2 TRAC
